Phenotype: gliosis
Species: Rattus norvegicus
Database: Rat Genome Database, Mammalian Phenotype annotations
Description: increased growth pattern of neuroglia in a damaged area of the brain or spinal cord
Identifier: MP:0002183
Parent terms: is a abnormal glial cell morphology
Child terms with annotated genes: astrocytosis (3); microgliosis (2)

Genes whose perturbation gives this phenotype (1):
- Zeb2 (zinc finger E-box binding homeobox 2): PMID:34852714

Further genes annotated to more specific terms (3):
Atm, Slc9a6, Ercc6
